# artery morphogenesis

Organism: Sus scrofa
Source: Gene Ontology annotations
Aspect: biological process
Evidence codes: IEA electronic annotation

The process in which the anatomical structures of arterial blood vessels are generated and organized. Arteries are blood vessels that transport blood from the heart to the body and its organs.

Genes annotated directly: involved in, IEA (9):
- ANGPTL3 (angiopoietin like 3)
- CHRD (chordin)
- ENG (endoglin)
- GJA5 (gap junction protein alpha 5)
- HES1 (hes family bHLH transcription factor 1)
- HOXA1 (homeobox A1)
- NRP1 (neuropilin 1)
- SMAD7 (SMAD family member 7)
- STRA6 (signaling receptor and transporter of retinol STRA6)

Further genes annotated to more specific terms (16):
NOTCH1 TGFBR1 PROX1 TFAP2B JAG1 PDGFRB EDN1 FOXF1 EDNRA SOX4 EFEMP2 MYLK LRP2 FOXH1 DLL4 HEY2

Identifier: GO:0048844
Synonyms: arterial morphogenesis; arteriogenesis
Parent terms: is a blood vessel morphogenesis; part of artery development
Child terms with annotated genes: aorta morphogenesis (12); coronary artery morphogenesis (4); pulmonary artery morphogenesis (4); renal artery morphogenesis (1); pharyngeal arch artery morphogenesis (3); ductus arteriosus closure (3)
